# PMC10033682__F4

Organism: Homo sapiens
Source: Harmonizome dataset PFOCR Pathway Figure Associations 2024
Set type: pathway
Association: protein-pathway associations extracted from figures in published literature
Measurement: association by literature curation

Ethyl acetate extract of Wenxia Changfu Formula inhibits the carcinogenesis of lung adenocarcinoma by regulating PI3K-AKT signaling pathway (Pathway Figure Optical Character Recognition, )

Genes (29):
- MCL1 (MCL1 apoptosis regulator, BCL2 family member)
- MMP9 (matrix metallopeptidase 9)
- DRD2 (dopamine receptor D2)
- ABCG2 (ATP binding cassette subfamily G member 2 (JR blood group))
- AHR (aryl hydrocarbon receptor)
- PTPRF (protein tyrosine phosphatase receptor type F)
- GSK3B (glycogen synthase kinase 3 beta)
- ADK (adenosine kinase)
- MMP14 (matrix metallopeptidase 14)
- NOX4 (NADPH oxidase 4)
- BACE1 (beta-secretase 1)
- DRD4 (dopamine receptor D4)
- EGFR (epidermal growth factor receptor)
- GSK3A (glycogen synthase kinase 3 alpha)
- MGA (MAX dimerization protein MGA)
- PIM1 (Pim-1 proto-oncogene, serine/threonine kinase)
- MMP2 (matrix metallopeptidase 2)
- SHBG (sex hormone binding globulin)
- ESR1 (estrogen receptor 1)
- BCL2 (BCL2 apoptosis regulator)
- CCR4 (C-C motif chemokine receptor 4)
- CBR1 (carbonyl reductase 1)
- MMP1 (matrix metallopeptidase 1)
- ALDH2 (aldehyde dehydrogenase 2 family member)
- XDH (xanthine dehydrogenase)
- CXCR1 (C-X-C motif chemokine receptor 1)
- SAE1 (SUMO1 activating enzyme subunit 1)
- CDK1 (cyclin dependent kinase 1)
- FLT3 (fms related receptor tyrosine kinase 3)

Study: PMC10033682
Link: https://pfocr.wikipathways.org/figures/PMC10033682__F4.html
